# mitotic metaphase chromosome recapture

Organism: Schizosaccharomyces pombe
Source: Gene Ontology annotations
Aspect: biological process
Evidence codes: IMP mutant phenotype

A mechanism to recapture 'lost' chromosomes (chromosomes which have become detached from the spindle) during metaphase of mitotic chromosome segregation. Chromosomes with unattached kinetochores are migrated along (non polar) spindle microtubules to the mitotic spindle pole body by a combination of microtubule depolymerisation and 'kinetochore sliding' (migration of the chromosome along the microtubule). The chromosome subsequently migrates along the polar spindle microtubule to the metaphase plate.

Genes annotated directly (5):
- bub3 (mitotic spindle checkpoint WD repeat protein Bub3): involved in, IMP PMID:19680287
- dam1 (DASH complex subunit Dam1): involved in, IMP PMID:17881496; IMP PMID:18256284
- klp2 (kinesin-14 family minus-end directed microtubule motor Klp2): involved in, IMP PMID:18256284
- klp5 (kinesin-8 family plus-end directed microtubule motor Klp5): involved in, IMP PMID:27146110
- klp6 (kinesin-8 family plus-end directed microtubule motor Klp6): involved in, IMP PMID:27146110

Identifier: GO:1990942
Synonyms: kinetochore retrieval; metaphase chromosome retrieval to the spindle pole body; microtubule sliding involved in kinetochore retrieval; microtubule sliding involved in metaphase chromosome retrieval to the spindle pole body; microtubule sliding involved in sister kinetochore recapture; sister kinetochore recapture
Parent terms: is a chromosome localization; part of mitotic metaphase chromosome alignment
